Organism: Ciona intestinalis
Source: singleCellBase
Tissue: Embryos

Markers, PMID 30069052 (3):
- LOC778612 (uncharacterized LOC778612)
- Islet
- SP8

Cell type: Palp sensory cells (pscs), Embryos
Papers: Shared evolutionary origin of vertebrate neural crest and cranial placodes
